# GOBP_REGULATION_OF_MITOCHONDRIAL_DEPOLARIZATION

Organism: Homo sapiens
Source: MSigDB 2026.2.Hs, GO biological process

regulation of mitochondrial depolarization

Members (16):
- ABCD1 (ATP binding cassette subfamily D member 1)
- ADCY10 (adenylate cyclase 10)
- ALB (albumin)
- BCL2 (BCL2 apoptosis regulator)
- BOK (BCL2 family apoptosis regulator BOK)
- DCN (decorin)
- FZD9 (frizzled class receptor 9)
- GOT1 (glutamic-oxaloacetic transaminase 1)
- IFI6 (interferon alpha inducible protein 6)
- KDR (kinase insert domain receptor)
- LRRK2 (leucine rich repeat kinase 2)
- MLLT11 (MLLT11 transcription factor 7 cofactor)
- MYOC (myocilin)
- PARP1 (poly(ADP-ribose) polymerase 1)
- SRC (SRC proto-oncogene, non-receptor tyrosine kinase)
- TSPO (translocator protein)

Exact source: GO:0051900
